B cells, Peritoneum
Homo sapiens, singleCellBase

Papers: Single-cell dissection of intratumoral heterogeneity and lineage diversity in metastatic gastric adenocarcinoma
Tissue: Peritoneum

Markers, PMID 33398161 (4):
- PTPRC (protein tyrosine phosphatase receptor type C)
- MS4A1 (membrane spanning 4-domains A1)
- CD79A (CD79a molecule)
- CD19 (CD19 molecule)
